GO term: sequence-specific double-stranded DNA binding
Species: Mus musculus
Database: Gene Ontology annotations
Description: Binding to double-stranded DNA of a specific nucleotide composition, e.g. GC-rich DNA binding, or with a specific sequence motif or type of DNA, e.g. promotor binding or rDNA binding.
Identifier: GO:1990837
Synonyms: sequence-specific dsDNA binding
Parent terms: is a double-stranded DNA binding; is a sequence-specific DNA binding
Child terms with annotated genes: rDNA binding (9); transcription cis-regulatory region binding (1305); DNA replication origin binding (15); satellite DNA binding (1); centromeric DNA binding (4); sequence-specific DNA binding, bending (1); dsDNA-RNA triple helix-forming chromatin adaptor activity (1)
Aspect: molecular function
Further genes annotated only to more specific terms: 803
Evidence codes: IBA biological aspect of ancestor; IDA direct assay; IEA electronic annotation; IMP mutant phenotype; ISO sequence orthology; ISS sequence or structural similarity

Genes annotated directly (14):
- Ahr (aryl-hydrocarbon receptor): enables, IDA PMID:28396409; ISO; IEA
- Arnt (aryl hydrocarbon receptor nuclear translocator): enables, IDA PMID:28602820; IEA; ISO
- Ctcf (CCCTC-binding factor): enables, IDA PMID:26276636; IDA PMID:26527277; IDA (part of negative regulation of transcription by RNA polymerase II) PMID:34856126; ISO
- Dpf1 (double PHD fingers 1): enables, IBA; ISO
- Ets1 (Ets proto-oncogene 1, transcription factor): enables, IMP PMID:15994560
- Hesx1 (homeobox gene expressed in ES cells): enables, IMP PMID:11748154; IEA; ISO
- Hnrnpu (heterogeneous nuclear ribonucleoprotein U): enables, ISS; IEA; ISO
- Lmnb1 (lamin B1): enables, IDA PMID:23117660
- Mnx1 (motor neuron and pancreas homeobox 1): enables, IBA; ISO
- Ncor2 (nuclear receptor co-repressor 2): enables, IDA PMID:22207709
- Phox2a (paired-like homeobox 2a): enables, IDA PMID:32094113; IEA; ISO; ISO PMID:32094113
- Phox2b (paired-like homeobox 2b): enables, IDA PMID:32094113; IEA; ISO; ISO PMID:32094113
- Zfp524 (zinc finger protein 524): enables, ISS; IEA; ISO
- Zfp768 (zinc finger protein 768): enables, ISS; IEA; ISO

Genes annotated directly: enables, IEA; ISO (395):
Abl1, Alx1, Alx3, Alx4, Arnt2, Arx, Ascl1, Ascl2, Atf2, Atf3, Atf4, Atf6, Atoh1, Atoh7, Bach2, Barhl1, Barhl2, Barx2, Batf, Batf3, Bbx, Bcl11b, Bcl6, Bcl6b, Bhlha15,
Bhlhe40, Bhlhe41, Bsx, Cdx1, Cdx2, Cdx4, Cebpb, Cebpd, Cebpe, Cebpg, Clock, Creb1, Creb3l4, Crem, Crx, Cux2, Dbp, Dlx1, Dlx2, Dlx3, Dlx4, Dlx5, Dlx6, Dmbx1, Dmrt1,
Dmrt3, Dmrta1, Dmrta2, Dmrtc2, E2f1, E2f2, E2f3, E2f4, E2f7, E2f8, Egr1, Egr2, Egr3, Elf1, Elf2, Elf3, Elf4, Elf5, Elk1, Elk3, Elk4, Emx1, Emx2, En1, En2,
Eomes, Erg, Esr1, Esrra, Esrrg, Ets2, Etv1, Etv2, Etv3, Etv5, Evx1, Ferd3l, Fev, Figla, Fli1, Fos, Fosb, Fosl1, Foxa1, Foxa3, Foxb1, Foxc2, Foxd2, Foxe1, Foxi1,
Foxj2, Foxj3, Foxk1, Foxl2, Foxn2, Foxo3, Foxo4, Foxp3, Foxq1, Gabpa, Gata1, Gata2, Gata3, Gata4, Gata5, Gata6, Gbx2, Gcm1, Gli3, Glis1, Glis2, Gmeb1, Gmeb2, Grhl1, Gsc,
Gsc2, Gsx1, Hand2, Hes1, Hes2, Hes5, Hes6, Hes7, Hey2, Hlf, Hmx1, Hmx2, Hnf4a, Hoxa10, Hoxa11, Hoxa13, Hoxa2, Hoxa5, Hoxa6, Hoxa7, Hoxa9, Hoxb1, Hoxb13, Hoxb2, Hoxb4,
Hoxb5, Hoxb6, Hoxb7, Hoxb8, Hoxb9, Hoxc10, Hoxc11, Hoxc13, Hoxc4, Hoxc8, Hoxd1, Hoxd10, Hoxd3, Hoxd4, Hoxd8, Hoxd9, Hsf1, Hsf2, Hsf4, Hsf5, Irf2, Irf3, Irf4, Irf5, Irf6,
Irf7, Irf8, Irf9, Irx1, Irx3, Irx5, Isl2, Isx, Jdp2, Jun, Junb, Jund, Kdm5b, Klf10, Klf11, Klf12, Klf13, Klf14, Klf15, Klf16, Klf17, Klf2, Klf3, Klf4, Klf5,
Lhx1, Lhx4, Lhx5, Lhx9, Lin28b, Lmx1a, Maf, Mafa, Maff, Mafg, Max, Meis2, Meox1, Meox2, Mesp2, Mixl1, Msc, Msgn1, Msx1, Msx2, Mtf1, Mybl2, Mycn, Myf6, Myod1,
Myog, Neurod1, Neurod2, Neurog1, Nfat5, Nfatc2, Nfatc4, Nfib, Nfkb2, Nhlh1, Nhlh2, Nkx2-3, Nkx2-5, Nkx2-9, Nkx3-1, Nkx3-2, Nkx6-2, Nkx6-3, Noto, Nr1d2, Nr1i2, Nr2c1, Nr2e1, Nr2f6, Nr3c1,
Nr4a1, Nr4a2, Nr5a1, Nr6a1, Nrl, Olig2, Olig3, Onecut1, Onecut2, Onecut3, Osr1, Osr2, Otx1, Ovol1, Ovol2, Pax6, Pax7, Pax8, Pax9, Pbx1, Pdx1, Pitx1, Pitx2, Pknox1, Pknox2,
Pou1f1, Pou2f3, Pou3f1, Pou3f2, Pou4f1, Pou4f3, Ppard, Prdm1, Prop1, Prox1, Ptf1a, Rara, Rarb, Rarg, Rax, Rfx1, Rfx2, Rfx3, Rfx4, Rfx5, Rfx7, Rorb, Runx2, Runx3, Rxra,
Rxrb, Rxrg, Scrt1, Scrt2, Six1, Six2, Six3, Six4, Six6, Skor1, Skor2, Smad5, Snai1, Snai2, Snai3, Sohlh2, Sox10, Sox12, Sox14, Sox18, Sox4, Sox7, Sox8, Sox9, Sp3,
Sp9, Spdef, Spib, Srebf1, Srebf2, Srf, T, Tbx15, Tbx18, Tbx19, Tbx2, Tbx20, Tbx21, Tbx3, Tbx6, Tcf21, Tcf4, Tead2, Tef, Tfap2b, Tfap2c, Tfap2e, Tfcp2, Tfcp2l1, Tfeb,
Tfec, Tgif1, Tgif2, Thrb, Tlx2, Tlx3, Usf1, Usf2, Vax1, Vax2, Vsx1, Xpa, Ybx1, Yy1, Zbtb12, Zbtb14, Zbtb20, Zbtb22, Zbtb33, Zbtb43, Zbtb45, Zbtb7a, Zbtb7b, Zfp12, Zfp263,
Zfp276, Zfp281, Zfp282, Zfp296, Zfp384, Zfp41, Zfp410, Zfp523, Zfp597, Zfp612, Zfp637, Zfp647, Zfp704, Zfp771, Zfp784, Zfp787, Zfp821, Zic1, Zic3, Zscan29

Genes annotated directly: enables, ISO; IEA (6):
- Hoxd13 (homeobox D13)
- Isl1 (ISL1 transcription factor, LIM/homeodomain)
- Mafb (MAF bZIP transcription factor B)
- Nr1d1 (nuclear receptor subfamily 1, group D, member 1)
- Runx1 (runt related transcription factor 1)
- Sox17 (SRY (sex determining region Y)-box 17)

Genes annotated directly: enables, ISO (119):
- Hoxd11 (homeobox D11)
- Pax4 (paired box 4)
- Npas2 (neuronal PAS domain protein 2)
- Nfkb1 (nuclear factor of kappa light polypeptide gene enhancer in B cells 1, p105)
- Cpsf4 (cleavage and polyadenylation specific factor 4)
- Prdm4 (PR domain containing 4)
- Pou5f1 (POU domain, class 5, transcription factor 1)
- Pax3 (paired box 3)
- Zscan5b (zinc finger and SCAN domain containing 5B)
- Zfp42 (zinc finger protein 42)
- Hey1 (hairy/enhancer-of-split related with YRPW motif 1)
- Yy2 (Yy2 transcription factor)
- Zic5 (zinc finger protein of the cerebellum 5)
- Sp2 (Sp2 transcription factor)
- Zic4 (zinc finger protein of the cerebellum 4)
- Creb5 (cAMP responsive element binding protein 5)
- Nfe2 (nuclear factor, erythroid derived 2)
- Rorc (RAR-related orphan receptor gamma)
- Zfp369 (zinc finger protein 369)
- Zbtb18 (zinc finger and BTB domain containing 18)
- Nanog (Nanog homeobox)
- Mef2d (myocyte enhancer factor 2D)
- Sp8 (trans-acting transcription factor 8)
- Meis3 (Meis homeobox 3)
- Lhx8 (LIM homeobox protein 8)
- Bhlhe22 (basic helix-loop-helix family, member e22)
- Evx2 (even-skipped homeobox 2)
- Esx1 (extraembryonic, spermatogenesis, homeobox 1)
- Zfp110 (zinc finger protein 110)
- Zfp449 (zinc finger protein 449)
- Rhox4g (reproductive homeobox 4G)
- Mef2c (myocyte enhancer factor 2C)
- Gm14401 (predicted gene 14401)
- Neurog2 (neurogenin 2)
- Hsfy2 (heat shock transcription factor, Y-linked 2)
- Zscan4b (zinc finger and SCAN domain containing 4B)
- Pou6f1 (POU domain, class 6, transcription factor 1)
- Esrrb (estrogen related receptor, beta)
- Egr4 (early growth response 4)
- Mycs (myc-like oncogene, s-myc protein)
- Nfatc1 (nuclear factor of activated T cells, cytoplasmic, calcineurin dependent 1)
- Bhlhe23 (basic helix-loop-helix family, member e23)
- Rhox11 (reproductive homeobox 11)
- Nr3c2 (nuclear receptor subfamily 3, group C, member 2)
- Foxp1 (forkhead box P1)
- Zfp174 (zinc finger protein 174)
- Gfi1 (growth factor independent 1 transcription repressor)
- Nr1i3 (nuclear receptor subfamily 1, group I, member 3)
- Klf6 (Kruppel-like transcription factor 6)
- Sp1 (trans-acting transcription factor 1)
- Pou2f2 (POU domain, class 2, transcription factor 2)
- Pou3f4 (POU domain, class 3, transcription factor 4)
- Zscan4d (zinc finger and SCAN domain containing 4D)
- Hic1 (hypermethylated in cancer 1)
- Zfp1 (zinc finger protein 1)
- Tcf7 (transcription factor 7, T cell specific)
- Atf7 (activating transcription factor 7)
- Tead1 (TEA domain family member 1)
- Creb3l1 (cAMP responsive element binding protein 3-like 1)
- Otx2 (orthodenticle homeobox 2)
- Pitx3 (paired-like homeodomain transcription factor 3)
- Zscan4c (zinc finger and SCAN domain containing 4C)
- Tcfl5 (transcription factor-like 5 (basic helix-loop-helix))
- Etv4 (ets variant 4)
- Hivep1 (human immunodeficiency virus type I enhancer binding protein 1)
- Nfic (nuclear factor I/C)
- Bmal1 (basic helix-loop-helix ARNT like 1)
- Nr5a2 (nuclear receptor subfamily 5, group A, member 2)
- Gli2 (GLI-Kruppel family member GLI2)
- Tfap4 (transcription factor AP4)
- Hoxa1 (homeobox A1)
- Prrx2 (paired related homeobox 2)
- Tfe3 (transcription factor E3)
- Hnrnpab (heterogeneous nuclear ribonucleoprotein A/B)
- Lhx6 (LIM homeobox protein 6)
- Nfatc3 (nuclear factor of activated T cells, cytoplasmic, calcineurin dependent 3)
- Gcm2 (glial cells missing homolog 2)
- Atf6b (activating transcription factor 6 beta)
- Zbtb2 (zinc finger and BTB domain containing 2)
- Hoxc9 (homeobox C9)
- Tbx1 (T-box 1)
- Lmx1b (LIM homeobox transcription factor 1 beta)
- Mlx (MAX-like protein X)
- Gfi1b (growth factor independent 1B)
- Nfix (nuclear factor I/X)
- Tcf12 (transcription factor 12)
- Zscan4e (zinc finger and SCAN domain containing 4E)
- Pax1 (paired box 1)
- Tcf7l1 (transcription factor 7 like 1 (T cell specific, HMG box))
- Pax2 (paired box 2)
- Zfp444 (zinc finger protein 444)
- Zfp454 (zinc finger protein 454)
- Nr2f1 (nuclear receptor subfamily 2, group F, member 1)
- Zbtb32 (zinc finger and BTB domain containing 32)
- Drgx (dorsal root ganglia homeobox)
- Mbnl2 (muscleblind like splicing factor 2)
- Xbp1 (X-box binding protein 1)
- Sox3 (SRY (sex determining region Y)-box 3)
- Zfp580 (zinc finger protein 580)
- Mef2b (myocyte enhancer factor 2B)
- Zscan4f (zinc finger and SCAN domain containing 4F)
- Tfap2a (transcription factor AP-2, alpha)
- Nr2c2 (nuclear receptor subfamily 2, group C, member 2)
- Cux1 (cut-like homeobox 1)
- Duxf4 (double homeobox family member 4)
- Foxd3 (forkhead box D3)
- Ubp1 (upstream binding protein 1)
- Hmbox1 (homeobox containing 1)
- Creb3 (cAMP responsive element binding protein 3)
- Rhox10 (reproductive homeobox 10)
- Foxa2 (forkhead box A2)
- Duxf3 (double homeobox family member 3)
- Zbtb26 (zinc finger and BTB domain containing 26)
- Zbtb37 (zinc finger and BTB domain containing 37)
- Lef1 (lymphoid enhancer binding factor 1)
- Rhox13 (reproductive homeobox 13)
- Zfp740 (zinc finger protein 740)
- Hoxa4 (homeobox A4)
- Rhox12 (reproductive homeobox 12)

Genes annotated directly: enables, IEA (34):
5730507C01Rik, A630089N07Rik, AB010352, AI987944, AU041133, AW146154, Ehf, Glis3, Gm15446, Gm35315, Klf8, Mesp1, Pura, Purb, Tbx22, Zfp1001, Zfp105, Zfp160, Zfp175, Zfp202, Zfp442, Zfp473, Zfp51, Zfp560, Zfp582,
Zfp619, Zfp788, Zfp872, Zfp930, Zfp932, Zfp950, Zkscan16, Zkscan2, Zkscan8

Genes annotated directly: enables, IBA (6):
Foxr1, Mterf2, Mterf1b, Mterf1a, Lbx1, Shox2

Genes annotated directly: enables, IBA; IEA; ISO (9):
Foxg1, Foxr2, Gsx2, Hoxc12, Hoxd12, Lbx2, Sox30, Uncx, Vsx2
